Relations of Homo sapiens GABRB3 in curated interaction databases, through Pathway Commons

GABRB3 interacts with AKAP5 (BioGRID/HPRD) [PMID 12595241]; ARFGEF2 (HPRD) [PMID 15198677]; ASIC4 (IntAct/BioGRID) [PMID 28514442]; CHRNA4 (BioGRID) [PMID 33961781]; CHRNB4 (BioGRID) [PMID 33961781]; GABRA1 (IntAct/HPRD) [PMID 8175718, 12225856, 15198677, 30602789, 30602790]; GABRA2 (HPRD) [PMID 8175718]; GABRA3 (HPRD) [PMID 8175718]; GABRA4 (HPRD) [PMID 8175718]; GABRA6 (IntAct/BioGRID/HPRD) [PMID 8175718, 28514442, 33961781]; GABRB2 (IntAct/BioGRID/HPRD) [PMID 8175718, 28514442, 33961781]; GABRG2 (IntAct/HPRD) [PMID 12225856, 30602789, 30602790]; GABRG3 (HPRD) [PMID 8175718]; GLRA3 (BioGRID) [PMID 33961781]; MCOLN3 (IntAct/BioGRID) [PMID 26186194, 28514442, 33961781]; MEOX2 (BioGRID) [PMID 24722188]; PPP2CA (HPRD) [PMID 14724252]; PRKACA (BioGRID) [PMID 12595241]; PRKCA (BioGRID) [PMID 12595241]; RACK1 (HPRD) [PMID 14724252]; RIGI (BioGRID) [PMID 32513696]; UBQLN1 (BioGRID) [PMID 11528422].
GABRB3 is in a complex with GABRA1 (IntAct) [PMID 14681455, 18563923, 18790874]; GABRA2 (IntAct) [PMID 14681455, 18790874]; GABRA3 (IntAct) [PMID 14681455, 18790874]; GABRA4 (IntAct) [PMID 14681455, 18790874, 35355020]; GABRA5 (IntAct) [PMID 14681455, 18790874]; GABRA6 (IntAct) [PMID 14681455, 18790874, 19765192]; GABRD (IntAct) [PMID 14681455, 18790874, 19765192, 35355020]; GABRG2 (IntAct) [PMID 14681455, 18563923, 18790874].